PENTAMIDINE ISETHIONATE
Homo sapiens, DGIdb

Targets (10):
- AR (androgen receptor): DTC
- F12 (coagulation factor XII): DTC
- IL2 (interleukin 2): NCI
- KAT2A (lysine acetyltransferase 2A): DTC
- MTOR (mechanistic target of rapamycin kinase): DTC
- NFE2L2 (NFE2 like bZIP transcription factor 2): DTC
- POLB (DNA polymerase beta): DTC
- POLH (DNA polymerase eta): DTC
- POLI (DNA polymerase iota): DTC
- POLK (DNA polymerase kappa): DTC
